# UDIFITIMOD

Organism: Homo sapiens
Source: Probes & Drugs

Targets (7):
- CYP3A4 (cytochrome P450 family 3 subfamily A member 4): biochemical pActivity 5.26
- CYP2D6 (cytochrome P450 family 2 subfamily D member 6 (gene/pseudogene)): biochemical pActivity 4.75
- CYP2C8 (cytochrome P450 family 2 subfamily C member 8): biochemical pActivity 5.07
- CYP2B6 (cytochrome P450 family 2 subfamily B member 6): biochemical pActivity 4.77
- CYP2C9 (cytochrome P450 family 2 subfamily C member 9): biochemical pActivity 4.85
- CYP2C19 (cytochrome P450 family 2 subfamily C member 19): biochemical pActivity 5.16
- S1PR1 (sphingosine-1-phosphate receptor 1): partial agonist; biochemical pActivity 9.22
